# endometrial serous adenocarcinoma

Organism: Xenopus tropicalis
Source: Alliance of Genome Resources disease annotations
Evidence codes: IEA electronic annotation

A uterine corpus cancer that is characterized histologically by papillae with fibrovascular cores, marked nuclear atypia, psammoma bodies and cilia.

Associated genes (2):
- brca2 (BRCA2, DNA repair associated): implicated via orthology, IEA based on BRCA2 (Hsa)
- pole (polymerase (DNA directed), epsilon, catalytic subunit): implicated via orthology, IEA based on POL2 (Sce)

Identifier: DOID:5750
Synonyms: PAPILLARY CARCINOMA OF THE CORPUS UTERI; type 2 endometrial cancer; Type 2 endometrial carcinoma; Type II endometrial cancer; type II endometrial carcinoma; UPSC
Parent terms: is a endometrial adenocarcinoma; is a serous cystadenocarcinoma; is a uterine corpus cancer
